# TG(22:5(4Z,7Z,10Z,13Z,16Z)/22:2(13Z,16Z)/20:5(5Z,8Z,11Z,14Z,17Z))

Organism: Homo sapiens
Source: Harmonizome dataset HMDB Metabolites of Enzymes
Set type: metabolite
Association: protein-metabolite associations by manual literature curation
Measurement: association by literature curation

Genes (34):
APOA1, APOA4, APOA5, APOB, APOC3, APOE, CD36, CEL, CES1, CETP, CPT1A, CPT1B, CPT2, DGAT1, DGAT2, LIPA, LIPC, LIPE, LIPF, LIPG, LPL, MGLL, MOGAT1, MOGAT2, MOGAT3,
MTTP, P4HB, PLB1, PNLIP, PNLIPRP1, PNLIPRP2, PNPLA3, PNPLA4, SLC27A1

Link: http://www.hmdb.ca/metabolites/HMDB55073
